Organism: Homo sapiens
Source: Enrichr library Rummagene transcription factors
Set type: gene sets mined from supplementary tables of open-access papers
Resource: https://rummagene.com/

Genes (956):
RIMBP2, ADGRL2, BMPR1B, SORD, RORA, KCNQ3, PDGFD, AGAP1, KANK4, GMDS, MBOAT1, RASGRF1, DOCK5, TNIK, DGKB, ANO2, GRM5, ARHGEF10, FAM174B, FNDC3B, COX19, LRRN3, NEGR1, TSHZ2, NPRL3,
NR3C2, SF3B1, LINGO2, PDE11A, CNTNAP5, FNTB, SDK1, EFR3B, NCKAP5, GUCY1A1, CCDC148, UST, DCHS2, KDM2B, RALGDS, SLC41A1, KIR2DL2, COL5A1, HECW2, COTL1, SAMD12, SBDS, SHISA9, CDKAL1, PTPN14,
GAS7, DOCK10, CHODL, EML6, KIR3DP1, PTPRK, FPGT-TNNI3K, ATXN7L1, WDR59, PHF21A, CAPG, ADCY10, ELMO1, ADAMTSL1, MYRFL, SLC44A2, TNS3, ACADSB, GPC5, SGCG, SH3PXD2A, GLDC, SNX25, KIAA1614, CEP152,
TTLL11, FTO, KIR3DS1, TMEM266, SUMF1, SGSM1, LDB2, CUX2, TSPAN9, ATXN1, RCN1, DCDC2C, OSBPL3, KIR2DL5B, DOCK1, DOCK9, CYTH3, JAKMIP3, JAKMIP1, NEDD4L, ADAMTS9, ACSS3, HHAT, SYCP2L, CDH12,
KIR2DS4, GRHL2, CNTN3, SLC9A9, OPCML, CLN6, SOX13, PDE4D, ARAP2, RBM45, PAPPA2, EPHB1, GREB1, DAAM2, FIG4, TMEM63C, NHSL1, FSTL5, SYN3, CNTN6, SAMD5, CPNE4, CLSTN2, GABRG3, OLFM3,
FLT1, BMPER, GALNT9, CDYL, ADAMTS3, KLF12, ATP6V0A4, GPM6A, OSBPL10, KIR2DL3, TBC1D4, TEKT1, DOCK2, SH3GL3, KCNH1, SV2B, CTNND2, SLC7A8, KIR3DL1, SGK1, USH2A, HBE1, ANGPT4, SBSPON, GCNT2,
PCDH15, NDUFA10, SVOPL, ZSWIM9, KIF26A, COL24A1, MCF2L, ADGRV1, IQSEC1, UNC5C, SYT17, DOP1B, TCF12, MYO3B, EFNA5, HLA-DRB5, TRAPPC9, TBC1D22A, NXN, FMN1, FAM149A, ATP8A2, FAM167A, STK10, VCAN,
MECOM, FGF12, TMEM132C, LDLRAP1, COL13A1, NGEF, CPVL, SLC35D4, CACNA1C, STEAP1B, ANKS3, FRMD4A, WIPF3, SEMA6D, GPR137B, MCTP1, RPH3A, MYO18B, KIR3DL3, MTFR2, IQSEC3, GALNT14, DNER, RABGAP1L, BICD1,
PDE4B, SLC39A11, PAK5, ELK3, NTRK1, ADGRL3, GUCY1A2, GAD2, TAFA4, ABLIM2, MAST4, MATN1, ST3GAL1, PTPRD, MYO5B, SMOC1, EPHA5, NCALD, CHRM3, TCF7L1, CACNB2, LRRC4C, ZNF521, ASZ1, CADPS,
TMEM45B, TBC1D1, GNAZ, CACHD1, CDIN1, RNF213, SLC22A23, CSGALNACT1, COMMD10, PKD1, CACNA2D3, IL2RB, SLC17A8, PLD5, PRKAR1B, EXT1, CDH6, TLE2, SEMA5B, BNC2, TMEM156, GRIN2B, NTM, PCSK5, ATP2B2,
TMEM132B, MED23, USP10, ANK3, PPM1H, DAB2IP, AKAP6, TAFA1, ADGB, PTPRM, SSUH2, ITK, ABCG2, TMEM132D, NRXN2, LAMA3, EPB41L3, HIVEP3, VAV3, SEC14L5, KCNAB2, FLNB, GTPBP4, PALM2AKAP2, VTI1A,
MGAM2, COL4A1, RBFOX1, PPARGC1A, DNAH11, DPF3, LRIG1, MFHAS1, NCAPD2, GNGT1, MAGI2, ADAM12, RGS12, CDH13, CMIP, ERC1, KCNQ1, CLDN11, PRMT8, HECW1, BCL2, SYNE1, ZSCAN5B, RIGI, GLT1D1,
ITGA11, PRKG1, PRSS55, EMP2, LRP1B, SCUBE2, RASGRF2, NAALADL2, GPR139, KALRN, FRMPD1, NUGGC, KCNMA1, SYNPR, CECR2, KCNK13, GALNT18, SMCHD1, SFMBT2, GCC2, EXOC2, FPR2, TMPRSS15, RAB11A, KAZN,
HLA-DRB3, MGAM, GABRB3, SMAD9, SRGAP3, KIR2DS1, EHF, DNM3, CEP128, NELL1, CLIP4, SNURF, CHURC1-FNTB, FARS2, FRMD4B, PTPRN2, CHDH, OTOF, THRB, PAPPA, RBPJ, TSPEAR, SLC14A2, PAFAH1B1, RNF150,
PCSK6, ZNF880, PLAGL1, MYT1L, DSCAM, CNIH3, EVL, RBMS2, MYO1E, CACNA1A, KDM4B, LMNTD1, FOXN3, TRIO, KIRREL1, PACSIN1, NLRP2, NXPH1, RNF144A, PTPRT, SLC27A5, ADAM19, EMILIN2, F13A1, PLEKHG1,
SHISA6, ST8SIA1, TNNI3K, CSMD1, CPXM2, EVC, XYLT1, LRRTM4, RBM47, NFATC2, ADARB2, RGS6, FAT3, PHLDB2, DCC, NECAB2, FHOD3, SGCZ, SV2C, PRLR, LMX1A, SLCO3A1, IQGAP2, FAM135B, MYO10,
ZBTB7C, ZSCAN5DP, P3H2, NALCN, JAZF1, RASSF2, RBM20, MPPED1, KCNAB1, ADGRG5, CNTNAP2, GRB10, TSPAN11, GAK, SORBS2, ABCC4, RXRA, KANK1, STEAP1, PLB1, ALPK2, PRKN, NPAS3, LMF1, RAPGEF4,
HS3ST4, NCEH1, DPP6, PRKCA, APBB2, CTBP2, ENPP6, RGMA, KCNH5, DNAAF1, COL14A1, XXYLT1, PXDN, NLRC5, VAV2, PRDM15, SLC19A1, CDR2, CHL1, CPLX2, HDAC9, LUC7L, NAV2, FRMD6, NINL,
MROH9, PARD3B, CHRM2, DLC1, NRG1, EPHB2, PALLD, SEMA5A, STIM2, GRM8, NFIA, NTN4, SIN3A, GLB1, PSMG2, SLC35F4, ZSCAN5A, ENKD1, VRK1, LRRK2, LHFPL2, SLIT1, LHFPL3, RAD18, KIR3DL2,
TTC23, MTSS1, AIFM2, LONRF2, ERC2, TFDP2, SLC25A21, WSCD1, TIAM2, DNAH2, ABCG1, RAB39A, CTNNA2, KCND3, MSI2, SLC39A8, COL18A1, DYNC2H1, MET, CADPS2, ST6GALNAC3, TMTC2, LAMA1, LUZP2, KIF16B,
CELSR1, EPHA3, SLC10A7, SORCS2, LRRN2, DNAH3, CARMIL1, NRG3, ABCC6, TP53I11, REEP1, VWC2, ANK2, MICAL3, FOXP2, ADCY2, MGAT5B, TEK, SETD7, SLC24A2, EML1, RPH3AL, ARHGEF28, LSAMP, ULK4,
SPAG16, KIR2DL1, PITPNC1, DLGAP1, SPSB1, CACNA2D1, LTBP1, SASH1, MTAP, BARX2, SLC45A2, RPS6KA2, ST6GALNAC5, TNR, DENND1A, ZBTB16, GLIS3, PDE10A, CCSER1, SLC38A8, STK4, RCSD1, ZNF385B, UNC13C, RARB,
TIAM1, SMARCA2, FLI1, NIN, DKK2, STAC, ERGIC1, PDE7B, DYNC1I1, KIR2DL4, SLIT2, INPP5D, SLC30A8, VIT, CAMK4, KIR2DP1, TLN2, TMEM150C, MSRA, KIF6, KIF26B, KIAA0825, CAB39L, SMYD3, UMODL1,
DLG2, SPATA13, ASGR2, SSBP3, MTG2, EPHA6, CLYBL, KCNH7, FOXP1, ARHGAP8, AUTS2, CADM1, LRRFIP1, PTPDC1, CALD1, VEPH1, UPK3B, NLRP7, EYA2, WWOX, LMOD3, NCOR2, BCAS3, PRDM10, PIGX,
SH3PXD2B, RNF220, CTNNA3, E2F3, HLA-DRB1, RSPH14, CROCC, CDH20, TMTC1, EDDM13, PLXNA2, COL11A1, ITGA3, COL23A1, SLC8A1, AGBL4, MGLL, RUNX1, SAMD4A, RAD51B, PEBP4, TEX47, EDAR, ATP8B4, PTPRS,
ADAMTS12, ASTN2, FAM234A, MGAT5, HLA-DRB4, SCN10A, GOPC, ETS1, QSOX2, COL28A1, COBL, LYPD6B, PPP2R2C, RXFP1, VWA8, WDR49, ERBB4, OSBPL6, EDIL3, ABTB3, KIR2DS2, ST18, KCNK9, CERS6, SARDH,
EIF2B5, CCBE1, GDPD5, DISP3, ARHGAP15, COL8A1, SLC1A3, PID1, FXN, BBS9, RASA3, MACROD2, ANKS1B, FHIT, KDM4C, PRDM16, ARHGAP24, SCFD2, PRUNE2, DRAM1, LHFPL6, ANO4, CHD2, PARVB, TCF4,
ADK, HSD17B12, CDH23, PLXNC1, MAGI1, NCAM2, CACNA1D, DISC1, LRMDA, GRID1, SNRPN, GPR39, ANKS1A, CATSPERE, DLGAP2, LPAR3, ADAMTS17, CUBN, IMMP2L, ABCC1, RNF144B, KIRREL3, CNTN5, CD36, GC,
LARGE1, KIR2DL5A, PRKCE, BANK1, TRPM3, ROBO2, GTF2IRD1, GRAMD1B, CHST11, KIF13A, FPR3, IRF8, HUNK, RMND5A, COL4A3, ADAP1, PPP3CA, ATP10A, ZNF536, PRKCB, PRKD1, SORCS3, RETREG1, BCAT1, AFAP1,
B4GALNT3, DPP10, DGLUCY, SEMA3A, CATSPERB, KCNJ6, MYO1D, PLEKHA6, PLCL1, ASIC2, TPO, PTPRG, ADCY9, EGFR, MS4A15, ANGPT1, CUL7, PCSK9, ACOT12, PSMG4, COLEC12, VGLL4, ATP2C2, STK32A, ANKFN1,
SPIRE1, PCDH9, FARP1, SPARCL1, QRICH2, CRYL1, MUC4, AEBP2, TENM2, SLC17A9, PIP5K1B, UBAP2, ARID5B, HGFAC, EXOC4, SHB, DPYSL3, NFIB, WDR72, FAM184B, TRDN, OPRM1, PFKP, DIP2C, KIR2DS5,
TTC17, INSR, NEDD9, KLHL29, C3, PDE6A, XKR4, TCERG1L, CREB5, DAB1, PDZD2, THSD7A, PADI3, TRIP12, NRXN3, ZNF618, RBMS3, CAMTA1, RBFOX3, CDH4, SLC1A2, PLCG2, AHCTF1, SDK2, BIN3,
COL25A1, MLLT3, SORCS1, FMN2, AKT3, PCBP2, ESRRG, RELN, TENM4, EPB41L5, CHMP3, MGMT, CIRSR, OXR1, WDR64, GABBR2, HLCS, TPK1, PADI4, SVIL, MAML3, PLSCR5, MGRN1, KSR2, CDYL2,
NETO1, LRRC8C, KCNIP4, MOB3B, ARID3A, LDLRAD3, PACRG, RGS7, SYNE3, STK32B, DNAJC6, GRM7, FIP1L1, ADGRG7, EPSTI1, DOCK4, SLC35F2, MSR1, NKAIN2, PPP1R1C, ITPR1, OSBP2, NACC2, EGLN3, MEGF11,
ERICH6B, TP63, KCNIP1, ASAH1, PPM1L, RAP1GAP2, TENM3, NEK4, SLC15A1, TOGARAM2, ARHGEF3, WNT5B, TPRG1, CPOX, PLCH2, QTGAL, RRAGC, FNBP1, SCUBE1, PATJ, TTC5, NALF1, THSD4, MRPS22, CDHR2,
ACER2, FDFT1, CADM2, MARCHF1, RASGEF1C, GREM2, CNKSR3, TMC5, SLIT3, DPYD, ZSCAN5C, TAFA5, GALNT17, RYR1, ABCC8, GRIA2, NUTF2, RYR3, TMEM108, CLEC4F, MYO16, HIVEP2, FAM81A, ESRRB, ZFPM2,
NWD1, NRXN1, KCNQ5, AKAP12, RYR2, KIAA1217, PIK3C2G, SH3RF2, SH3TC1, ADAMTS2, CSMD3, ABR, PBX1, IGSF11, CACNB4, CNTN4, ANO1, SPOCK1, ARID1B, NEBL, TMOD2, RNF103-CHMP3, SOX6, CNBD1, SLC30A10,
KDM5A, COL4A2, ECT2L, DYSF, ICA1, STX8, ROBO1, ZFYVE26, MCPH1, PROM1, AGR3, CAMK1D, SEC23A, TMEM135, GPC6, MBP, ERG, CRADD, KIR2DS3, LDLRAD4, SCN5A, PRPSAP1, PHACTR3, ALK, ESR1,
PLXNA4, NIPAL2, BASP1, ARHGAP44, PLCB1, TOX

Gene list: PMC7997806-41397 2020 194 MOESM2 ESM.xlsx-MAGMA GENE MAP AA-GENE TEAD1
Study: PMC7997806
